microRNA set: embryonic lung development (GO:1990401)
Species: Homo sapiens
Database: miEAA, GO Annotations indirect mature

microRNAs (41):
- hsa-let-7d-5p
- hsa-miR-1277-5p
- hsa-miR-130b-5p
- hsa-miR-142-3p
- hsa-miR-181a-5p
- hsa-miR-190a-3p
- hsa-miR-1914-5p
- hsa-miR-203a-5p
- hsa-miR-20b-3p
- hsa-miR-221-3p
- hsa-miR-29b-3p
- hsa-miR-3137
- hsa-miR-329-3p
- hsa-miR-362-3p
- hsa-miR-3667-3p
- hsa-miR-3941
- hsa-miR-4455
- hsa-miR-4724-3p
- hsa-miR-4753-3p
- hsa-miR-4768-5p
- hsa-miR-4789-5p
- hsa-miR-5011-5p
- hsa-miR-514a-3p
- hsa-miR-514b-3p
- hsa-miR-574-5p
- hsa-miR-578
- hsa-miR-603
- hsa-miR-6073
- hsa-miR-6083
- hsa-miR-6128
- hsa-miR-648
- hsa-miR-6505-5p
- hsa-miR-6757-3p
- hsa-miR-6809-3p
- hsa-miR-6817-3p
- hsa-miR-6833-3p
- hsa-miR-6867-5p
- hsa-miR-6873-3p
- hsa-miR-7110-3p
- hsa-miR-7152-5p
- hsa-miR-8485
